transforming growth factor beta receptor signaling pathway (GO:0007179)
Caenorhabditis elegans, WormEnrichr library GO Biological Process AutoRIF

Set type: genes linked to the term through PubMed papers that mention both

Genes (132):
- skp-1 (mammalian SKIP (Ski interacting protein) homolog)
- ist-1 (IRS-type PTB domain-containing protein)
- drl-1 (Protein drl-1)
- unc-64 (Syntaxin-1A homolog)
- flp-2 (SPREPIRF-amide)
- arf-6 (ADP-ribosylation factor 6)
- pha-4 (Defective pharyngeal development protein 4)
- daf-9 (3-ketosteroid oxygenase;Cytochrome P450)
- dbl-1 (Protein dbl-1)
- myo-2 (Myosin-2)
- alfa-1 (ALS/FTD Associated gene homolog)
- lon-2 (LONg)
- dop-4 (Dopamine receptor 4)
- sma-6 (Serine/threonine-protein kinase receptor sma-6)
- lig-4 (DNA ligase IV)
- F46C5.9 (WD_REPEATS_REGION domain-containing protein)
- egl-17 (uncharacterized protein)
- egl-4 (cGMP-dependent protein kinase;cGMP-dependent protein kinase egl-4)
- efn-4 (Ephrin-4)
- ins-6 (putative insulin-like peptide beta-type 5)
- sma-2 (Dwarfin sma-2;MH2 domain-containing protein)
- daf-4 (Cell surface receptor daf-4;Serine/threonine-protein kinase receptor;receptor protein serine/threonine kinase)
- mdt-15 (Mediator of RNA polymerase II transcription subunit 15)
- ins-17 (Insulin-like peptide 17)
- epg-7 (Autophagy-related protein 11 C-terminal domain-containing protein)
- mut-16 (MUTator)
- eri-1 (3'-5' exonuclease eri-1)
- ser-5 (G-protein coupled receptors family 1 profile domain-containing protein)
- unc-8 (Degenerin unc-8)
- nlg-1 (Carboxylesterase type B domain-containing protein;Neuroligin-1)
- daf-3 (Smad protein daf-3)
- cpr-1 (Gut-specific cysteine proteinase)
- ins-18 (INSulin related)
- mab-31 (Male abnormal protein mab-31)
- unc-40 (Netrin receptor unc-40)
- srh-100 (Serpentine Receptor, class H)
- daf-22 (Non-specific lipid-transfer protein-like 2)
- ins-7 (Insulin-like peptide 7;putative insulin-like peptide beta-type 4)
- jph-1 (Junctophilin-1)
- lgg-1 (Protein lgg-1)
- cha-1 (Choline O-acetyltransferase)
- daf-18 (Phosphatidylinositol 3,4,5-trisphosphate 3-phosphatase and dual-specificity protein phosphatase daf-18)
- madd-4 (Protein madd-4)
- flp-21 (GLGPRPLRF-amide)
- daf-14 (Smad-related protein daf-14)
- bra-2 (MYND-type domain-containing protein)
- soc-1 (Multisubstrate adapter protein soc-1)
- unc-2 (Voltage-dependent calcium channel type A subunit alpha-1)
- sel-1 (S5 DRBM domain-containing protein)
- gpn-1 (GlyPicaN)
- age-1 (Phosphatidylinositol 3-kinase age-1)
- gst-10 (Glutathione S-transferase P 10;glutathione transferase)
- clc-1 (Claudin)
- plx-2 (Plexin-2)
- plx-1 (Sema domain-containing protein)
- ceh-28 (Homeobox protein ceh-28)
- ahr-1 (Aryl hydrocarbon receptor protein 1)
- tax-6 (Serine/threonine-protein phosphatase 2B catalytic subunit)
- nhr-49 (NR LBD domain-containing protein;Nuclear hormone receptor family member nhr-49)
- gpa-3 (Guanine nucleotide-binding protein alpha-3 subunit)
- npr-1 (Neuropeptide receptor npr-1)
- tph-1 (Biopterin-dependent aromatic amino acid hydroxylase family profile domain-containing protein)
- unc-129 (BMP-like protein unc-129)
- fsn-1 (F-box/SPRY domain-containing protein 1)
- nhr-69 (Nuclear hormone receptor family member nhr-69)
- sma-5 (Mitogen-activated protein kinase sma-5;Protein kinase domain-containing protein)
- daf-12 (Nuclear hormone receptor HR3;Nuclear hormone receptor family member daf-12)
- fat-7 (Delta(9)-fatty-acid desaturase fat-7)
- daf-36 (Cholesterol 7-desaturase)
- exp-2 (BTB domain-containing protein)
- tsp-14 (Tetraspanin-14)
- glb-5 (Globin domain-containing protein)
- lys-1 (Lysozyme-like protein 1)
- tsp-12 (Tetraspanin-12)
- daf-16 (Forkhead box protein O)
- mab-20 (Semaphorin-2A)
- exp-1 (Gamma-aminobutyric acid receptor exp-1)
- rab-5 (small monomeric GTPase)
- dkf-1 (Serine/threonine-protein kinase dkf-1)
- sma-4 (Dwarfin sma-4;MH2 domain-containing protein)
- nrx-1 (Neurexin-3-beta)
- sta-1 (Signal transducer and activator of transcription 1)
- hlh-30 (Helix-loop-helix protein 30)
- nhr-8 (Nuclear hormone receptor family member nhr-8)
- eat-2 (Neuronal acetylcholine receptor subunit eat-2)
- lag-2 (Protein lag-2)
- fat-6 (Delta(9)-fatty-acid desaturase fat-6)
- lon-1 (Protein lon-1;SCP domain-containing protein)
- daf-5 (Ski protein homolog)
- aak-2 (5'-AMP-activated protein kinase catalytic subunit alpha-2)
- lin-31 (Protein lin-31)
- cmk-1 (Calcium/calmodulin-dependent protein kinase type 1)
- rpm-1 (E3 ubiquitin-protein ligase rpm-1)
- hpl-2 (Chromobox protein homolog hpl-2)
- apx-1 (Anterior pharynx in excess protein 1;Delta-like protein;EGF-like domain-containing protein)
- sbp-1 (Processed sterol regulatory element binding protein sbp-1)
- glr-1 (Glutamate receptor 1)
- bec-1 (Beclin homolog)
- daf-2 (Insulin-like receptor subunit beta;Protein kinase domain-containing protein;receptor protein-tyrosine kinase)
- daf-7 (Dauer larva development regulatory growth factor daf-7)
- unc-5 (Netrin receptor unc-5)
- let-363 (Target of rapamycin homolog)
- akt-1 (Serine/threonine-protein kinase akt-1)
- ins-1 (Insulin-like peptide INSL5)
- ins-4 (putative insulin-like peptide beta-type 1)
- pdr-1 (E3 ubiquitin-protein ligase parkin;RBR-type E3 ubiquitin transferase;Ubiquitin-like domain-containing protein)
- zag-1 (Zinc finger E-box-binding homeobox protein zag-1)
- stim-1 (Stromal interaction molecule 1)
- lin-12 (lin-12/Notch intracellular domain)
- sfa-1 (Branchpoint-bridging protein)
- kin-29 (Serine/threonine-protein kinase kin-29)
- sdf-9 (Protein sdf-9)
- sap-49 (Splicing factor 3B subunit 4)
- bra-1 (MYND-type domain-containing protein)
- cnb-1 (EF-hand domain-containing protein;Protein phosphatase 2B regulatory subunit cnb-1)
- tax-4 (Cyclic nucleotide-gated channel)
- egl-5 (Homeobox protein egl-5)
- daf-1 (Cell surface receptor daf-1)
- unc-49 (Gamma-aminobutyric acid receptor subunit beta;Neur_chan_memb domain-containing protein;Neurotransmitter-gated ion-channel ligand-binding domain-containing protein;Neurotransmitter-gated ion-channel transmembrane domain-containing protein;uncharacterized protein)
- sma-9 (Transcription factor sma-9)
- tsp-21 (Tetraspanin-21)
- mfb-1 (F-box domain-containing protein)
- tax-2 (Cyclic nucleotide-binding domain-containing protein)
- ser-7 (G-protein coupled receptors family 1 profile domain-containing protein)
- sod-3 (Superoxide dismutase)
- daf-8 (Smad protein daf-8)
- ric-4 (Synaptosomal-associated protein)
- flp-5 (GAKFIRF-amide)
- unc-6 (Netrin unc-6)
- scd-2 (ALK tyrosine kinase receptor homolog scd-2)
- rsks-1 (Ribosomal protein S6 kinase beta)
- daf-28 (uncharacterized protein)
